Organism: Drosophila melanogaster
Source: Gene Ontology annotations
Aspect: biological process
Evidence codes: IBA biological aspect of ancestor; IEA electronic annotation; NAS non-traceable author statement

Genes annotated directly (2):
- Cds: involved in, NAS PMID:10611962; IBA; IEA
- CG33331 (uncharacterized protein): involved in, IBA; IEA

GO term: CDP-diacylglycerol biosynthetic process
The chemical reactions and pathways resulting in the formation of CDP-diacylglycerol, CDP-1,2-diacylglycerol, a substance composed of diacylglycerol in glycosidic linkage with cytidine diphosphate.
Identifier: GO:0016024
Synonyms: CDP-diacylglycerol anabolism; CDP-diacylglycerol biosynthesis; CDP-diacylglycerol formation; CDP-diacylglycerol synthesis
Parent terms: is a CDP-diacylglycerol metabolic process; is a glycerophospholipid biosynthetic process
